MTERF3 (mitochondrial transcription termination factor 3)
Homo sapiens, ChEA3 tissue library, lung

Content: genes co-expressed with the factor in samples of this tissue

Co-expressed genes (300):
AIMP2 PAK1IP1 SNRPC PSMB1 DCAF13 EEF1E1 METTL5 MRPL39 RPF2 AK6 GRPEL1 PSMA1 MRPL15 ANAPC10 MRPL21 PSMA7 EIF3M ZNRD2 PSMA2 EIF6 SSBP1 SLIRP MRPL36 NIFK CYCS
RPP40 ECE2 NGDN MRPS9 NOL7 PSMB3 GEMIN7 MRPL13 NDUFA12 MRPL22 PDCD6 NAA20 MRPL1 SDHAF3 SAAL1 DGUOK MRPL50 SNRPD2 BUD31 TGDS PINX1 RPP21 UQCC4 NXT1 TXNDC9
WDR18 NME1 EXOSC5 NHP2 MRPL58 TP53RK TMEM126A MRPL27 POLR1F PSMA3 C11orf98 TTC1 NDUFB3 CYC1 VTA1 STYXL1 TOMM5 MRPS7 MDH1 RP11-646D13.1 HAUS7 MRPS24 CFAP20 TAF9 NDUFAB1
COXFA4 ORC5 PEX3 CAPZA2 MICOS13 RPL7P32 PDZD11 PSMG1 UTP18 PSPHP1 NUBP1 PSMA5 PSMC2 PSMB6 ZNF706 OCIAD2 RPL7P44 YAE1 UCHL3 DPY30 RP11-208G20.2 GTF3A DCUN1D5 NOSIP MYDGF
PSMB5 MTCH2 PSMD13 HIKESHI EXOSC8 SLC25A5 MRPS12 UNC50 ARL4A BTF3L4P2 THYN1 TMEM216 HMBS NEDD8 LTV1 TIMM21 PDCD5 BCCIP NOP16 MRPL34 MRPS26 POP4 PSMC1P1 RAN PSMD10
NDUFA13 TMA16 RP11-240B13.2 GLRX2 FDX2 DUSP12 CALM2 H2AZ1 MRPL40 CCDC167 STEAP1B TEFM PPIAP21 STRA13 COPS8 PDCL3 RIOK2 MRPL54 MRPS18C PSMD12 BUD23 EIF2S1 ANAPC13 NDUFB10 MRPL19
PPIA COX5B COA3 RPA3 RP11-111K18.1 RPL7P6 PSMD14 ATP5MC1 LSM2 NDUFB9 HAUS1 EXOSC1 PBDC1 SRPRB NUDT1 SURF2 FARSB LAGE3 C14orf119 ATP5PO NDUFA8 CFAP298 MRPL32 SPCS2 BOLA3
POLR2G ZNF593 LSM6 MPHOSPH6 RPL36AL ALG5 PSMC6 MRPL17 SLC67A1-AS NDUFA11 LCMT1 ATP5F1C NTAQ1 COMMD1 PSMC4 BCS1L QDPR BNIP1 PSME2 RPL26L1 DPM1 FAM174C PSMG3 BZW2 ATRAID
ACTR5 POLR2K SSB AGPAT5 TIMM8A TMEM147 ABITRAM TIMM23 AL022067.1 RFC2 FAM185A CHAC2 ABCE1 CH17-13I23.3 TMEM230 RIOK1 NCBP2AS2 EMC6 UQCRFS1 FARSA PFDN1 NTMT1 DDX56 NR2C2AP MCTS1
SUCLA2 CCDC124 ROMO1 ISCA2 MRPS22 C19orf53 C18ORF21 NDUFB7 RAE1 RP11-270C12.3 PUM3 NDUFV2 BANF1 MED10 BRMS1 CLIC1 CIAO2A LAMTOR5 MRPL2 CNOT7 WDR83OS LL22NC03-80A10.6 SBDSP1 CBX3 LENG1
NDUFS8 TBP MTX2 DUSP23 UQCRQ NDUFB8 MCEE NDUFS3 TFPT UMPS MRPL35 TMEM208 METTL23 KRABD1 PTRH2 XRCC4 ZSCAN16 C1GALT1C1 MRPS18A EXOSC4 PHLDA2 EXOSC3P1 SF3A3 MRPL38 PSMB2
TRIAP1 PRDX3 NUDCD1 POLD2 MRPL3 PYURF MRPL51 PRELID1 TMEM177 ALG6 HSPE1-MOB4 NDUFV2P1 ERAL1 LDHA TIPIN KRT10-AS1 TRMT112 PET117 TMSB4XP2 ACOT1 H3-3B SDHD PDCD2L PPIAP6 EIF4EBP1
